Relations of Homo sapiens PPP1R10 in MSigDB transcription factor motif sets, through Pathway Commons

PPP1R10 has its expression controlled by ATF2; ATF4; ATF6; CEBPD; E4F1; FOXA2; FOXC1; FOXO4; FOXQ1; GABPA; GABPB2; HAND1; HOXA9; IRF7; LEF1; MAZ; MEF2A; MEIS1; NR3C1; NRF1; PAX3; PAX4; PBX1; PCBP1; PDX1.
PPP1R10 has its expression controlled by PITX2; POU1F1; POU3F1; SMAD1; SPI1; SPZ1; SREBF1; STAT5A; TEF; XBP1; ZIC1; ZNF384.